Organism: Homo sapiens
Source: Harmonizome dataset MiRTarBase microRNA Targets
Set type: microRNA
Association: target gene-microRNA associations from low-throughput or high-throughput microRNA targeting studies
Measurement: association by data aggregation

Genes (11):
AKT1, CCND1, CDK4, CDKN1A, DAZAP2, LEFTY1, LEFTY2, NR2F2, SLAIN1, TAC1, TOB2

Set: hsa-miR-302a-3p
Link: http://mirtarbase.mbc.nctu.edu.tw/php/detail.php?mirtid=MIRT006203
